PA(16:0/18:1(11Z))
Homo sapiens, Harmonizome dataset HMDB Metabolites of Enzymes

Link: http://www.hmdb.ca/metabolites/HMDB07858
Set type: metabolite
Association: protein-metabolite associations by manual literature curation
Measurement: association by literature curation

Genes (60):
ACAP1, ACAP2, AGAP1, AGAP2, AGK, AGPAT1, AGPAT2, AGPAT3, AGPAT4, AGPAT5, ATP10A, ATP10B, ATP10D, ATP11A, ATP11B, ATP11C, ATP8A1, ATP8A2, ATP8B1, ATP8B2, ATP8B3, ATP8B4, ATP9A, CDS1, CDS2,
DDHD1, DDHD2, DGKA, DGKB, DGKD, DGKE, DGKG, DGKH, DGKI, DGKK, DGKQ, DGKZ, GPAT4, GPLD1, LCLAT1, LIPH, LIPI, MOGAT2, NAPEPLD, OSBPL1A, OSBPL2, PDE4D, PLCD3, PLD2, PLPP1,
PLPP2, PLPP3, PLPP4, PLPP5, PLPP6, PLPP7, PLPPR4, PLPPR5, PLTP, RAB11FIP2
